Organism: Mus musculus
Source: MSigDB 2026.2.Mm, WikiPathways

Members (45):
- Acta1 (actin alpha 1, skeletal muscle)
- Acta2 (actin alpha 2, smooth muscle, aorta)
- Actc1 (actin, alpha, cardiac muscle 1)
- Actg1 (actin, gamma, cytoplasmic 1)
- Actn2 (actinin alpha 2)
- Actn3 (actinin alpha 3)
- Actn4 (actinin alpha 4)
- Casq2 (calsequestrin 2)
- Des (desmin)
- Dmd (dystrophin, muscular dystrophy)
- Jsrp1 (junctional sarcoplasmic reticulum protein 1)
- Mybpc1 (myosin binding protein C, slow-type)
- Mybpc2 (myosin binding protein C, fast-type)
- Mybpc3 (myosin binding protein C, cardiac)
- Myh1 (myosin, heavy polypeptide 1, skeletal muscle, adult)
- Myh3 (myosin, heavy polypeptide 3, skeletal muscle, embryonic)
- Myh4 (myosin, heavy polypeptide 4, skeletal muscle)
- Myh6 (myosin, heavy polypeptide 6, cardiac muscle, alpha)
- Myh7 (myosin, heavy polypeptide 7, cardiac muscle, beta)
- Myh8 (myosin, heavy polypeptide 8, skeletal muscle, perinatal)
- Myl1 (myosin, light polypeptide 1)
- Myl2 (myosin, light polypeptide 2, regulatory, cardiac, slow)
- Myl3 (myosin, light polypeptide 3)
- Myl4 (myosin, light polypeptide 4)
- Myl9 (myosin, light polypeptide 9, regulatory)
- Myom1 (myomesin 1)
- Myom2 (myomesin 2)
- Neb (nebulin)
- Smpx (small muscle protein, X-linked)
- Tcap (titin-cap)
- Tmod1 (tropomodulin 1)
- Tnnc1 (troponin C, cardiac/slow skeletal)
- Tnnc2 (troponin C2, fast)
- Tnni1 (troponin I, skeletal, slow 1)
- Tnni2 (troponin I, skeletal, fast 2)
- Tnni3 (troponin I, cardiac 3)
- Tnnt1 (troponin T1, skeletal, slow)
- Tnnt2 (troponin T2, cardiac)
- Tnnt3 (troponin T3, skeletal, fast)
- Tpm1 (tropomyosin 1, alpha)
- Tpm2 (tropomyosin 2, beta)
- Tpm3 (tropomyosin 3, gamma)
- Tpm4 (tropomyosin 4)
- Ttn (titin)
- Vim (vimentin)

Gene set: WP_STRIATED_MUSCLE_CONTRACTION
Striated muscle contraction
Exact source: WP216
